# TMEM87A

Organism: Homo sapiens
Source: miEAA, NPInter mature

microRNAs (81):
- hsa-miR-103a-2-5p
- hsa-miR-106a-3p
- hsa-miR-106b-3p
- hsa-miR-1284
- hsa-miR-129-2-3p
- hsa-miR-1290
- hsa-miR-130b-3p
- hsa-miR-138-2-3p
- hsa-miR-142-3p
- hsa-miR-146a-3p
- hsa-miR-16-2-3p
- hsa-miR-17-3p
- hsa-miR-195-3p
- hsa-miR-19a-3p
- hsa-miR-19b-1-5p
- hsa-miR-19b-2-5p
- hsa-miR-203a-3p
- hsa-miR-20a-3p
- hsa-miR-20b-3p
- hsa-miR-21-3p
- hsa-miR-2117
- hsa-miR-25-3p
- hsa-miR-26a-2-3p
- hsa-miR-26b-3p
- hsa-miR-302b-3p
- hsa-miR-302d-3p
- hsa-miR-302f
- hsa-miR-3065-3p
- hsa-miR-30a-3p
- hsa-miR-30b-3p
- hsa-miR-30c-1-3p
- hsa-miR-30d-3p
- hsa-miR-30e-3p
- hsa-miR-3119
- hsa-miR-3121-3p
- hsa-miR-3133
- hsa-miR-3140-3p
- hsa-miR-3145-3p
- hsa-miR-3148
- hsa-miR-32-3p
- hsa-miR-33a-3p
- hsa-miR-33b-3p
- hsa-miR-363-3p
- hsa-miR-367-3p
- hsa-miR-376a-3p
- hsa-miR-376b-3p
- hsa-miR-4282
- hsa-miR-4325
- hsa-miR-452-3p
- hsa-miR-493-3p
- hsa-miR-495-3p
- hsa-miR-507
- hsa-miR-519d-3p
- hsa-miR-526b-3p
- hsa-miR-548a-5p
- hsa-miR-548b-3p
- hsa-miR-548c-3p
- hsa-miR-548d-3p
- hsa-miR-548h-5p
- hsa-miR-548i
- hsa-miR-548j-5p
- hsa-miR-548k
- hsa-miR-548l
- hsa-miR-548n
- hsa-miR-548w
- hsa-miR-557
- hsa-miR-559
- hsa-miR-5590-3p
- hsa-miR-570-3p
- hsa-miR-577
- hsa-miR-579-3p
- hsa-miR-590-3p
- hsa-miR-610
- hsa-miR-7-1-3p
- hsa-miR-7-2-3p
- hsa-miR-767-3p
- hsa-miR-889-3p
- hsa-miR-92a-1-5p
- hsa-miR-92b-3p
- hsa-miR-93-3p
- hsa-miR-942-5p
